GO term: clustering of voltage-gated sodium channels
Species: Macaca mulatta
Database: Gene Ontology annotations
Description: The process in which voltage-gated sodium channels become localized together in high densities. In animals, nodes of Ranvier differ dramatically from internodal axonal regions in very high densities of voltage-dependent sodium (Nav) channels responsible for the rapid, inward ionic currents that produce membrane depolarization.
Identifier: GO:0045162
Synonyms: clustering of voltage gated sodium channels; clustering of voltage-dependent sodium channels; Nav channel clustering; voltage-gated sodium channel clustering
Parent terms: is a neuronal ion channel clustering
Aspect: biological process
Evidence codes: IEA electronic annotation

Genes annotated directly (3):
- SCLT1 (sodium channel and clathrin linker 1): involved in, IEA
- MYOC (myocilin): involved in, IEA
- NRCAM (neuronal cell adhesion molecule): involved in, IEA
